Organism: Homo sapiens
Source: Enrichr library PFOCR Pathways 2023
Set type: genes read from a pathway figure of a published paper
Resource: https://pfocr.wikipathways.org/

Genes (36):
ADCY4, APAF1, BAX, C9, CFB, CFD, CFH, CTSC, F11, F12, F13A1, F2R, FGA, FGB, HLA-C, ITGA2B, ITGA6, ITGB1, ITGB3, LAMA2, LDLR, MASP2, MBL2, PLAU, PLG,
PROC, RYR2, SERPINA1, SERPINA1A, SERPINA1B, SERPINA1C, SERPINA1D, SERPINA1E, TNFSF14, TNR, TPM4

Gene set: PMC6504273 F1
Study: PMC6504273
